Disease: Nuchal Cord
Species: Homo sapiens
Database: Rat Genome Database disease ontology annotations
Description: A complication of pregnancy in which the UMBILICAL CORD wraps around the fetal neck once or multiple times. In some cases, cord entanglement around fetal neck may not affect pregnancy outcome significantly. In others, the nuchal cord may lead to restricted fetal blood flow, oxygen transport, fetal development, fetal movement, and complicated delivery at birth.
Identifier: DOID:9004865
Synonyms: Double Nuchal Cord; Fetal Cord Entanglement; Fetal Cord Entanglements; Quadruple Nuchal Cord; Single Nuchal Cord; Triple Nuchal Cord
Parent terms: is a Fetal Diseases; is a Pregnancy Complications
Evidence codes: IAGP association of genotype and phenotype

Genes annotated directly (3):
- CACNA1E (calcium voltage-gated channel subunit alpha1 E): IAGP from ClinVar PMID:17660294
- CHAMP1 (chromosome alignment maintaining phosphoprotein 1): IAGP from ClinVar PMID:25741868
- TBCK (TBC1 domain containing kinase): IAGP from ClinVar PMID:25741868

Genes annotated directly: IAGP from ClinVar (5):
- DHX9 (DExH-box helicase 9)
- CIC (capicua transcriptional repressor)
- IGF1R (insulin like growth factor 1 receptor)
- KDM5B (lysine demethylase 5B)
- SCN2A (sodium voltage-gated channel alpha subunit 2)
